cell chemotaxis
Gallus gallus, Gene Ontology annotations

The directed movement of a motile cell guided by a specific chemical concentration gradient. Movement may be towards a higher concentration (positive chemotaxis) or towards a lower concentration (negative chemotaxis).

Identifier: GO:0060326
Parent terms: is a chemotaxis; is a cell migration; part of cellular response to chemical stimulus
Child terms with annotated genes: leukocyte chemotaxis (44); endothelial cell chemotaxis (5); smooth muscle cell chemotaxis (2)
Aspect: biological process
Evidence codes: IBA biological aspect of ancestor; IEA electronic annotation; ISS sequence or structural similarity

Genes annotated directly (4):
- CXCR4 (C-X-C motif chemokine receptor 4): involved in, IBA; IEA
- DOCK4 (dedicator of cytokinesis 4): involved in, IBA; IEA
- EPHB1 (EPH receptor B1): involved in, IEA; ISS
- PDGFRB (platelet derived growth factor receptor beta): involved in, IBA; IEA

Genes annotated directly: involved in, IEA (28):
- CXCL13L1 (C-X-C motif chemokine ligand 13 like 1)
- CCL30A (C-C motif chemokine ligand 30A)
- BCAR1 (BCAR1 scaffold protein, Cas family member)
- CXCL8 (C-X-C motif chemokine ligand 8)
- PRKCQ (protein kinase C theta)
- CXCL21 (C-X-C motif chemokine ligand 21)
- AGTR1 (angiotensin II receptor type 1)
- CCL36 (C-C motif chemokine ligand 33)
- PIP5K1A (phosphatidylinositol-4-phosphate 5-kinase type 1 alpha)
- CCL4
- KIT (KIT proto-oncogene, receptor tyrosine kinase)
- CCL17 (C-C motif chemokine ligand 17)
- CCL5 (C-C motif chemokine ligand)
- PLCB2 (phospholipase C beta 2)
- CCL19 (C-C motif chemokine ligand 19)
- CXCL12 (C-X-C motif chemokine ligand 12)
- GNA14 (G protein subunit alpha 14)
- CCL20 (C-C motif chemokine ligand 20)
- A0A8V0XN35
- EPHA2 (EPH receptor A2)
- A0A8V0YVQ4
- CCN3 (cellular communication network factor 3)
- ARHGEF16 (Rho guanine nucleotide exchange factor 16)
- HOXB9 (homeobox B9)
- HMGB2 (high mobility group box 2)
- HBEGF (heparin binding EGF like growth factor)
- CXCL14 (C-X-C motif chemokine ligand 14)
- HGF (hepatocyte growth factor)

Genes annotated directly: involved in, IBA (24):
- A0A8V0ZI85
- ACKR4 (atypical chemokine receptor 4)
- AvBD1 (avian beta-defensin 1)
- AvBD3 (avian beta-defensin 3)
- AvBD4 (avian beta-defensin 4)
- AvBD5 (avian beta-defensin 5)
- AvBD6 (avian beta-defensin 6)
- AvBD7 (avian beta-defensin 7)
- AvBD8 (avian beta-defensin 8)
- AvBD9 (avian beta-defensin 9)
- CCLL33 (C-C motif chemokine ligand 33)
- CCR2 (C-C motif chemokine receptor 2)
- CCR4 (C-C motif chemokine receptor 4)
- CCR5 (C-C motif chemokine receptor 5)
- CCR8L (C-C chemokine receptor 8 like)
- CCR9 (C-C motif chemokine receptor 9)
- CX3CL1 (C-X3-C motif chemokine ligand 1)
- CXCR5 (C-X-C motif chemokine receptor 5)
- DEFB4A (defensin beta 4A)
- ELMO1 (engulfment and cell motility 1)
- ELMO3 (engulfment and cell motility 3)
- P46157
- RAC1 (ras-related C3 botulinum toxin substrate 1 (rho family, small GTP binding protein Rac1))
- XCR1 (X-C motif chemokine receptor 1)

Further genes annotated to more specific terms (47):
- A0A8V0XMR8
- A0A8V0ZS95
- ALOX5 (arachidonate 5-lipoxygenase)
- ANXA1 (annexin A1)
- BSG (basigin)
- CATH1 (cathelicidin 1)
- CCL29 (C-C motif chemokine ligand 29)
- CCL30B (C-C motif chemokine ligand 30B)
- CCL31 (C-C motif chemokine ligand 31)
- CCLI8 (C-C motif chemokine ligand 18)
- CH25H (cholesterol 25-hydroxylase)
- CHGA (chromogranin A)
- CORO1B (coronin 1B)
- CXCL13 (C-X-C motif chemokine ligand 13)
- CXCL13L3 (C-X-C motif chemokine ligand 13-like 3)
- CXCRL (C-X-C motif chemokine receptor-like)
- CYP7B1 (cytochrome P450 family 7 subfamily B member 1)
- DPEP1 (dipeptidase 1)
- EDN2 (endothelin 2)
- EDN3 (endothelin 3)
- EDNRB (endothelin receptor type B)
- EGR3 (early growth response 3)
- FLT1 (fms related receptor tyrosine kinase 1)
- GAS6 (growth arrest specific 6)
- GBF1 (golgi brefeldin A resistant guanine nucleotide exchange factor 1)
- IL17RA (interleukin 17 receptor A)
- IL17RC (interleukin 17 receptor C)
- IL8L1 (interleukin 8-like 1)
- IL8L2 (interleukin 8 like 2)
- ITGB2 (integrin subunit beta 2)
- LGALS3 (galectin 3)
- MSMP (microseminoprotein, prostate associated)
- NINJ1 (ninjurin 1)
- NR4A1 (nuclear receptor subfamily 4 group A member 1)
- NRP1 (neuropilin 1)
- PARVA (parvin alpha)
- PIKFYVE (phosphoinositide kinase, FYVE-type zinc finger containing)
- PTPRO (protein tyrosine phosphatase, receptor type O)
- SBDS (SBDS ribosome maturation factor)
- SCG2 (secretogranin II)
- SLC12A2 (solute carrier family 12 member 2)
- SYK (spleen associated tyrosine kinase)
- TAFA4 (TAFA chemokine like family member 4)
- TGFB2 (transforming growth factor beta 2)
- TNFSF11 (tumor necrosis factor superfamily member 11)
- TRPM2 (transient receptor potential cation channel subfamily M member 2)
- TSTD1 (thiosulfate sulfurtransferase like domain containing 1)
